Disease: non-syndromic X-linked intellectual disability 99
Species: Xenopus tropicalis
Database: Alliance of Genome Resources disease annotations
Description: A non-syndromic X-linked intellectual disability characterized by developmental delay, hypotonia, and variable behavioral abnormalities that has material basis in hemizygous mutation in the USP9X gene on chromosome Xp11.4.
Identifier: DOID:0112026
Synonyms: MRX99; XLID99; X-linked intellectual developmental disorder 99; X-linked intellectual disability 99; X-linked mental retardation 99
Parent terms: is a non-syndromic X-linked intellectual disability; is a X-linked recessive disease
Evidence codes: IEA electronic annotation

Associated genes (1):
- usp9x (ubiquitin specific peptidase 9 X-linked): implicated via orthology, IEA based on USP9X (Hsa)
